JHOS-2
Homo sapiens, Enrichr library DepMap WG CRISPR Screens Sanger CellLines 2019

Set type: genes whose CRISPR knockout reduces the fitness of a cancer cell line
Resource: https://depmap.org/

Genes (402):
ABCD1, ACOX1, ACTR3, AGAP6, AHCY, AIRIM, AK4, ALG10B, ALG13, ANAPC15, ANLN, ANP32B, AP3M1, ARF1, ARF6, ARFRP1, ARHGAP11A, ARHGAP29, ARHGEF35, ARID2, ARPC2, ARPC3, ASH2L, ATG9A, ATL2,
ATP5F1B, ATP5MC2, ATP5ME, BAP1, BCAP31, BLM, BRAP, BRD8, BRPF1, BTF3, CAND1, CCAR1, CCDC12, CCDC86, CCNB1, CCNL1, CCNT2, CDCA5, CEP192, CERS2, CFDP1, CFLAR, CHCHD3, CHMP5, CIP2A,
CLEC18B, CNOT1, CNOT9, COG1, COG3, COG4, COMMD3, COQ3, COX19, COX20, COX6B1, COX7C, COXFA4, CPOX, CRIPTO, CSDE1, CTAG1B, CTU1, CTU2, CUL4B, CXXC1, DCLRE1B, DCP2, DDA1, DDX11,
DHX33, DHX35, DICER1, DIS3, DLST, DNAAF10, DNAJA1, DNAJC11, DNAJC19, DNAJC9, DNM1L, DNMT1, DOHH, DPAGT1, DPM3, DPY30, DROSHA, E2F1, E2F3, E4F1, EEF1G, EFR3A, EGFR, EIF1AY, EIF3K,
EIF4ENIF1, EIF4G1, EIF4G2, ELOF1, ELP2, ELP5, ERCC6L, EXOC2, FAAP24, FAM168A, FANCA, FANCB, FANCC, FANCD2, FANCE, FANCF, FANCI, FANCL, FANCM, FBLIM1, FBXO11, FBXO42, FDXR, FECH, FERMT2,
FH, FMC1-LUC7L2, FNTB, FOSL1, FTH1, GAB2, GABPB1, GFER, GLMN, GMNN, GNB1L, GOLT1B, GPX4, GTF2H2, GTF2H4, GTF3C3, GTF3C4, GTF3C5, H2AC12, H2AZ1, HAP1, HBS1L, HGS, HIGD2A, HSCB,
HUS1, IDH3A, IDI1, IKBKG, IMPDH2, INO80B, INTS12, IPPK, ISCA2, IST1, ITGB1, KANSL1, KAT5, KLF16, KLF5, KMT2D, KRTAP10-4, KRTAP10-6, KRTAP12-4, KRTAP4-8, KRTAP9-2, KRTAP9-6, KTI12, LAGE3, LAMTOR2,
LEO1, LIMS1, LIN54, LSM10, LUC7L2, LYPLA1, MAEA, MAP3K7, MARK2, MARS2, MBTPS1, MBTPS2, MED1, MED12, MED26, MED29, MIOS, MLST8, MMS19, MOB4, MOCS3, MPHOSPH6, MPHOSPH8, MRGBP, MRPL46,
MRPL57, MRPS18C, MT1B, MT1HL1, MTRF1L, MYBL2, NAA25, NACA, NAE1, NASP, NBAS, NDOR1, NDUFAB1, NDUFC2, NELFA, NFIB, NFYB, NHLRC2, NOLC1, NOP53, NOTCH2NLA, NSMCE2, NSMCE3, NSMCE4A, NSUN4,
NUMA1, NUP58, OIP5, ORC3, ORC5, OSBP, PA2G4, PAF1, PARD3, PARD6B, PAX8, PELO, PEX5, PFDN1, PFDN5, PIGH, PIGY, PIK3C3, PIK3R4, PKN2, PLA2G12A, PNISR, POLR2M, POTED, PPAN-P2RY11,
PPAT, PPHLN1, PPP1R15B, PRAC1, PRB4, PRCC, PRDM10, PRDX1, PREPL, PRKRA, PRP4K, PRPF39, PRRC2C, PSMD8, PSMG1, PSMG2, PTK2, PTMS, PTPA, RAB1A, RAB7A, RAD9A, RANBP2, RBM18, RBM33,
RELA, REV3L, RFC1, RICTOR, RIF1, RMI1, RNF103-CHMP3, RNF19A, RNF31, RPAIN, RPL10, RPN1, RPN2, RPP25L, RPS19BP1, RRAGA, RTCB, RTEL1, SCYL1, SDHB, SDHD, SEC16A, SEC61B, SEC63, SEPHS2,
SFSWAP, SHQ1, SKA3, SLC25A38, SLC25A51, SLC3A2, SLC4A7, SLC7A5, SLTM, SMG7, SMS, SMURF2, SOX17, SOX9, SPRR2G, SRF, SRP14, SRP72, SRPRB, SRSF6, STAMBP, STRIP1, SUGT1, SUMO1, SUPT4H1,
SYVN1, TADA2A, TADA3, TAF1D, TAF2, TAF8, TBC1D10B, TBCE, TBL1XR1, TELO2, TFDP1, THG1L, TIMCC, TIMM22, TIMM23, TIPARP, TIPRL, TLN1, TMEM258, TOE1, TOMM20, TP53BP2, TPRKB, TRA2B, TRIM73,
TRMT6, TSEN2, TSEN54, TUT7, TVP23C, UAP1, UBA5, UBA6, UBE2H, UBE2N, UBE2S, UBIAD1, UFC1, UQCRC1, URM1, UROD, USP1, USP8, VBP1, VHL, VPS13D, VPS16, VPS26A, VPS35, VPS37A,
VRK1, WAPL, WDR24, WDR46, WDR48, WDR55, WDR7, WDR74, WNK1, WWTR1, XAGE3, XPO5, XRN1, YAP1, YPEL5, YY1, ZC3H11A, ZC3H13, ZFC3H1, ZFX, ZNF285, ZNF574, ZNF638, ZNF85, ZNHIT3,
ZNHIT6, ZZZ3
